Organism: Rattus norvegicus
Source: Gene Ontology annotations
Aspect: molecular function
Evidence codes: IDA direct assay; IEA electronic annotation

Genes annotated directly (2):
- Hsp90aa1 (heat shock protein 90 alpha family class A member 1): enables, IDA PMID:12755697; IEA
- Hsp90ab1 (heat shock protein 90 alpha family class B member 1): enables, IDA PMID:12755697; IEA

GO term: CTP binding
Binding to CTP, cytidine 5'-triphosphate.
Identifier: GO:0002135
Parent terms: is a pyrimidine ribonucleotide binding; is a anion binding
